GO term: alcohol metabolic process
Species: Caenorhabditis elegans
Database: Gene Ontology annotations
Description: The chemical reactions and pathways involving alcohols, any of a class of compounds containing one or more hydroxyl groups attached to a saturated carbon atom.
Identifier: GO:0006066
Synonyms: alcohol metabolism
Parent terms: is a small molecule metabolic process
Child terms with annotated genes: polyprenol metabolic process (1); polyol metabolic process (30); primary alcohol metabolic process (13); alcohol catabolic process (7); alcohol biosynthetic process (31); octopamine metabolic process (2); secondary alcohol metabolic process (16)
Aspect: biological process
Evidence codes: NAS non-traceable author statement

Genes annotated directly (1):
- adh-5 (Alcohol dehydrogenase class-3): involved in, NAS PMID:7608988

Further genes annotated to more specific terms (59):
- Y55D5A.3 (N-acylethanolamine-hydrolyzing acid amidase subunit beta)
- W02H5.8 (Triokinase/FMN cyclase)
- djr-1.1 (Glutathione-independent glyoxalase DJR-1.1)
- Y92H12BL.5 (diphosphoinositol-polyphosphate diphosphatase)
- inos-1 (Inositol-3-phosphate synthase)
- sptl-1 (Serine palmitoyltransferase 1)
- C54E4.5 (Inositol oxygenase)
- ptps-1 (Putative 6-pyruvoyl tetrahydrobiopterin synthase)
- Y48B6A.13 (Diphosphomevalonate decarboxylase)
- qdpr-1 (Dihydropteridine reductase)
- hosl-1 (Hormone-sensitive lipase)
- nape-2 (N-acyl-phosphatidylethanolamine-hydrolyzing phospholipase D 2)
- idha-1 (putative isocitrate dehydrogenase)
- dhs-4 (Short-chain dehydrogenase/reductase 3)
- gpdh-3 (putative glycerol-3-phosphate dehydrogenase, mitochondrial)
- idhb-1 (putative isocitrate dehydrogenase)
- pcbd-1 (Putative pterin-4-alpha-carbinolamine dehydratase)
- ippk-1 (Inositol-pentakisphosphate 2-kinase)
- C55B6.1 (Carbohydrate kinase FGGY C-terminal domain-containing protein;Glycerol kinase)
- djr-1.2 (Glutathione-independent glyoxalase DJR-1.2)
- dhcr-24 (Delta(24)-sterol reductase;Delta(24)-sterol reductase homolog dhcr-24)
- tpk-1 (thiamine pyrophosphokinase 1)
- F32D8.13 (Phosphomevalonate kinase)
- T12B3.3 (GP-PDE domain-containing protein)
- R04B5.6 (Sorbitol dehydrogenase)
- mboa-1 (O-acyltransferase)
- W02F12.2 (Alkaline ceramidase)
- F46F11.1 (Inositol hexakisphosphate and diphosphoinositol-pentakisphosphate kinase)
- lfe-2 (Inositol-trisphosphate 3-kinase homolog)
- sphk-1 (Sphingosine kinase 1)
- idhg-1 (Isocitrate dehydrogenase)
- sptl-2 (Serine palmitoyltransferase 2)
- cat-4 (GTP cyclohydrolase 1)
- T01G1.4 (Alkyl transferase)
- ipmk-1 (Kinase)
- R04B5.5 (Sorbitol dehydrogenase)
- ttx-7 (Inositol monophosphatase ttx-7)
- sptl-3 (Serine palmitoyltransferase 3)
- idhg-2 (Isocitrate dehydrogenase)
- T20F7.3 (Kinase)
- idh-2 (Isocitrate dehydrogenase)
- tdc-1 (Tyrosine decarboxylase)
- B0524.2 (PNPLA domain-containing protein)
- T22G5.1 (GP-PDE domain-containing protein)
- dhcr-7 (7-dehydrocholesterol reductase)
- F52C9.3 (uncharacterized protein)
- D1054.1 (PNPLA domain-containing protein)
- nape-1 (N-acyl-phosphatidylethanolamine-hydrolyzing phospholipase D 1)
- idh-1 (Isocitrate dehydrogenase)
- ZC155.4 (GP-PDE domain-containing protein)
- Y62E10A.6 (NADPH:adrenodoxin oxidoreductase, mitochondrial)
- tbh-1 (Tyramine beta-hydroxylase)
- F35C8.5 (Cholesterol 25-hydroxylase-like protein)
- mvk-1 (GHMP kinase C-terminal domain-containing protein)
- daf-36 (Cholesterol 7-desaturase)
- T09B9.3 (glycerophosphodiester phosphodiesterase family protein)
- Y22D7AR.6 (Kinase)
- F30A10.3 (Kinase)
- R11F4.1 (putative glycerol kinase)
